# FOXH1 (forkhead box H1)

Organism: Homo sapiens
Source: ChEA3 tissue library, retina
Content: genes co-expressed with the factor in samples of this tissue

Co-expressed genes (300):
NPIPA7, GOLGA6L4, FUS, TRAV24, CDRT4, ZDHHC11B, TMEM185A, NPIPP1, H2BW2, CTD-2542C24.3, METTL17, RP11-513O17.1, PABPN1, HNRNPA1L2, RCN1P2, HNRNPUL2, PIRT, CAPRIN2, RP13-104F24.1, UPF3A, NXF4, RP11-1212A22.4, MSL1, GDPD2, DYNC1I2,
ZCCHC18, WASF1, GRXCR1, CPSF7, RBPMS, CDK3, MTND6P21, FXYD7, TIMM9P3, RP11-212D3.2, HNRNPD, DRP2, POLR2KP2, GDPD3, TRA2A, HMGB3, MAT2A, RP11-182J1.14, DDX39B, VN1R6P, LUC7L, SRSF6, MTCYBP21, UBE2D2, YWHAE,
FAM238A, FAR2P2, CDC16, KHDRBS1, RP13-379L11.3, RP11-446H18.1, RP1-20N2.7, ZACN, RBMX2, LOC102724594, SEC31B, HNRNPH3, RPS24P1, TIAL1, GOLGA6L5P, TARDBP, ADAM1A, CCL27, SEPTIN3, SPIN3, SS18L1, HARS2, HNRNPA3, TMEM238L, CERS5,
CALM2, YJEFN3, RANP4, USP27X, MSL3, WSB1, LUC7L3, ERCC3, RBM17, OGT, AC108448.2, RBFOX2, ZNF133, HNRNPA1P16, TMEM35A, SPIN2B, CD24, RPL22, RP11-293D9.2, YWHAQ, SNCA, EBF3, ATAT1, PARP2, STMN1,
VSIG10L, RP11-696L21.2, AGER, KIAA0753, TMEM121B, AP000347.4, RP11-33I11.3, TEX14BP, NUDT11, SHISA7, SMIM18, FGFBP3, ZC2HC1A, RPL23AP81, STX7, SLC26A10P, TAF15, RP11-49C9.2, NBPF8, SLC25A14, CH17-5A7.1, HNRNPA2B1, TMSB15B, ZRANB2, AHSA2P,
CELF5, SRSF9, RP11-242D8.2, CHKB, STX16-NPEPL1, EIF2B1, SIX3, BNIP3P9, RPL35AP15, ARGLU1, HNRNPDL, CCNI, ISL1, GTF2IP1, TBC1D3L, SMARCE1, GNG2, POLG2, RRP7BP, PHC1, SKOR2, RAB28P5, ZNF711, MPP3, ZNF202,
UBP1, CGN, RPAIN, IPMKP1, RP11-434D2.9, RP11-517B11.6, IRX2, ZNF337, RP11-342A23.1, EEF1A1, GTF2IP4, SRSF2, PAFAH1B1, BRD8, SRSF11, PKIA, TMEM198B, AC006486.9, POU2F2, CBX1, PNMA1, ZNF738, CSRNP2, NCAN, ZNF846,
UPF3B, HNRNPA1, RP13-104F24.3, MATCAP1, LAS1L, CDK5RAP3, POU4F1, PNN, RP11-75L1.2, CNOT8, DNMT3B, ZNF664, SETD6, DACH2, TSLIG3B, CENPT, SRSF5, TTLL9, OSGEP, SMIM17, SRI, HNRNPA0, MTERF4, RBL2, CH17-258A22.4,
PAN2, CENPVL1, RP11-141O19.1, LUC7L2, NCBP3, IGLV5-52, DYNC1LI2, CELF1, JPT1, RBM6, MSTN, RTF1, ZNF251, CYP2C8, PRPF38B, SMARCD1, RP11-521C10.1, KCNE5, RFPL4B, RAB6D, MSANTD2, PBX2, CCNL2, RPS3AP26, RBMX,
MSANTD3-TMEFF1, POLR3F, NPIPA1, MAP4K4, RPIA, SNRPA1, CHAMP1, FNBP1L, EOMES, RAB2B, MORF4L1, RP11-141C7.3, GOLGA6L9, KIAA0408, ZNF384, SPIN4, RP11-949J7.8, SH3GLB1, BLCAP, AC006449.1, AC006449.2, ZNF266, DLG3, FYN, JADE3,
DNAAF9, CBX3, CH507-9B2.4, RP11-507J18.1, CRYZL1, RPL9P28, THOC1, NASP, CASC3, VASH2, PITPNB, TEX21P, RAE1, SPRY3, PARP6, AC138969.4, ZCCHC12, HERC2P2, MSH5-SAPCD1, HDAC2, FKBP1B, RNF24, ZMAT1, PPP1R14C, PLA2G4B,
DDX42, SEZ6L, TOP1, DGUOK, MTERF2, ST6GAL2, UBE2Q1, HDAC3, MEAF6, CTC-278L1.1, STMN2, RP11-574K11.31, MLLT11, RBM5, DYNLL1P1, NEK9, UBTD2, PGM2L1, RP11-927P21.5, MGME1, RBM25, NREP, ST20, MTATP6P26, XPR1
